Organism: Bos taurus
Source: Gene Ontology annotations
Aspect: molecular function
Evidence codes: IBA biological aspect of ancestor; IEA electronic annotation; ISS sequence or structural similarity

Genes annotated directly (4):
- PML (PML nuclear body scaffold): enables, IBA
- RNF212B (ring finger protein 212B): enables, IEA; IBA
- RANBP2 (RAN binding protein 2): enables, IBA; IEA
- NSMCE2: enables, IEA; ISS

Genes annotated directly: enables, IEA (7):
A0A3Q1LUL4, MUL1, PIAS3, PIAS4, RNF212, TOPORS, UBE2I

Further genes annotated to more specific terms (7):
ZMIZ1, PIAS1, TRIM28, ZMIZ2, EGR2, CBX4, ZNF451

GO term: SUMO transferase activity
Catalysis of the transfer of SUMO from one protein to another via the reaction X-SUMO + Y = Y-SUMO + X, where both X-SUMO and Y-SUMO are covalent linkages.
Identifier: GO:0019789
Parent terms: is a ubiquitin-like protein transferase activity
Child terms with annotated genes: SUMO conjugating enzyme activity (1); SUMO ligase activity (11)
